NR1H2 & NR1H3 Regulate Gene Expression To Control Bile Acid Homeostasis
Homo sapiens, Enrichr library Reactome Pathways 2024

Set type: genes taking part in a curated pathway
Resource: https://reactome.org/download-data

Genes (9):
- FABP6 (fatty acid binding protein 6)
- NCOA1 (nuclear receptor coactivator 1)
- NCOR1 (nuclear receptor corepressor 1)
- NCOR2 (nuclear receptor corepressor 2)
- NR1H2 (nuclear receptor subfamily 1 group H member 2)
- NR1H3 (nuclear receptor subfamily 1 group H member 3)
- RXRA (retinoid X receptor alpha)
- RXRB (retinoid X receptor beta)
- UGT1A3 (UDP glucuronosyltransferase family 1 member A3)
